Organism: Homo sapiens
Source: Alliance of Genome Resources disease annotations
Evidence codes: IAGP association of genotype and phenotype

Associated genes (1):
- COG5 (component of oligomeric golgi complex 5): implicated, IAGP

Disease: congenital disorder of glycosylation type IIi
A congenital disorder of glycosylation type II that has material basis in a mutation of the COG5 gene on chromosome 7q22.3.
Identifier: DOID:0070261
Synonyms: carbohydrate deficient glycoprotein syndrome type IIi; CDG2I; CDG IIi; CDGIIi; CDG syndrome type IIi; COG5-CDG
Parent terms: is a congenital disorder of glycosylation type II; is a autosomal recessive disease
